# minus-end directed microtubule sliding

Organism: Schizosaccharomyces pombe
Source: Gene Ontology annotations
Aspect: biological process
Evidence codes: IMP mutant phenotype

The movement of one microtubule along another microtubule, where the motion is directed towards the minus ends of the microtubules.

Genes annotated directly (1):
- klp2 (kinesin-14 family minus-end directed microtubule motor Klp2): involved in, IMP PMID:16002618

Identifier: GO:0031534
Parent terms: is a microtubule sliding
